GO term: GTPase activator activity
Species: Canis lupus familiaris
Database: Gene Ontology annotations
Description: Binds to and increases the activity of a GTPase, an enzyme that catalyzes the hydrolysis of GTP.
Identifier: GO:0005096
Synonyms: GAP activity
Parent terms: is a enzyme activator activity; is a GTPase regulator activity
Aspect: molecular function
Evidence codes: IBA biological aspect of ancestor; IEA electronic annotation; ISS sequence or structural similarity

Genes annotated directly (4):
- ARHGAP35 (Rho GTPase activating protein 35): enables, ISS; IBA; IEA
- FLCN (folliculin): contributes to, IBA | enables, IEA
- NPRL2 (NPR2 like, GATOR1 complex subunit): contributes to, IBA | enables, IEA
- PDGFRB (platelet derived growth factor receptor beta): enables, IEA; ISS

Genes annotated directly: enables, IEA (93):
- ABR (ABR activator of RhoGEF and GTPase)
- RGS9 (regulator of G protein signaling 9)
- DOCK5 (dedicator of cytokinesis 5)
- A0A8I3NVD9
- VPS9D1 (VPS9 domain containing 1)
- A0A8I3NLX5
- A0A8I3PVL9
- TBC1D30 (TBC1 domain family member 30)
- ARHGAP26 (Rho GTPase activating protein 26)
- ARHGEF16 (Rho guanine nucleotide exchange factor 16)
- GAPVD1 (GTPase activating protein and VPS9 domains 1)
- ARHGEF12 (Rho guanine nucleotide exchange factor 12)
- RGS3 (regulator of G protein signaling 3)
- RAP1GAP (RAP1 GTPase activating protein)
- DEPTOR (DEP domain containing MTOR interacting protein)
- DEPDC1B (DEP domain containing 1B)
- RIN3 (Ras and Rab interactor 3)
- TBC1D10C (TBC1 domain family member 10C)
- PLEKHG6 (pleckstrin homology and RhoGEF domain containing G6)
- ARHGAP32 (Rho GTPase activating protein 32)
- RGS14 (regulator of G protein signaling 14)
- ARFGAP1 (ADP ribosylation factor GTPase activating protein 1)
- ARHGAP29 (Rho GTPase activating protein 29)
- ARHGAP12 (Rho GTPase activating protein 12)
- RABGEF1 (RAB guanine nucleotide exchange factor 1)
- RAB3GAP1 (RAB3 GTPase activating protein catalytic subunit 1)
- PIK3R2 (phosphoinositide-3-kinase regulatory subunit 2)
- ARHGAP6 (Rho GTPase activating protein 6)
- ALS2CL (ALS2 C-terminal like)
- RABGAP1 (RAB GTPase activating protein 1)
- RABEP1 (rabaptin, RAB GTPase binding effector protein 1)
- ANKRD27 (ankyrin repeat domain 27)
- INPP5B (inositol polyphosphate-5-phosphatase B)
- MYO9A (myosin IXA)
- RANBP1 (RAN binding protein 1)
- TBCD (tubulin folding cofactor D)
- ASAP1 (ArfGAP with SH3 domain, ankyrin repeat and PH domain 1)
- RAP1GAP2 (RAP1 GTPase activating protein 2)
- MYO9B (myosin IXB)
- TBC1D16 (TBC1 domain family member 16)
- A0A8I3S2Q2
- FAM13A (family with sequence similarity 13 member A)
- HTR2B (5-hydroxytryptamine receptor 2B)
- CDC42EP2 (CDC42 effector protein 2)
- ACAP2 (ArfGAP with coiled-coil, ankyrin repeat and PH domains 2)
- SEC23A (SEC23 homolog A, COPII coat complex component)
- IQGAP1 (IQ motif containing GTPase activating protein 1)
- AGAP3 (ArfGAP with GTPase domain, ankyrin repeat and PH domain 3)
- TBC1D15 (TBC1 domain family member 15)
- RABEP2 (rabaptin, RAB GTPase binding effector protein 2)
- RASA4B (RAS p21 protein activator 4B)
- CHM (CHM Rab escort protein)
- TBCC (tubulin folding cofactor C)
- ARHGAP22 (Rho GTPase activating protein 22)
- OCRL (OCRL inositol polyphosphate-5-phosphatase)
- ASAP2 (ArfGAP with SH3 domain, ankyrin repeat and PH domain 2)
- DEPDC5 (DEP domain containing 5, GATOR1 subcomplex subunit)
- GNAQ (G protein subunit alpha q)
- RIN1 (Ras and Rab interactor 1)
- RGS7 (regulator of G protein signaling 7)
- ADGRB3 (adhesion G protein-coupled receptor B3)
- SIPA1L1 (signal induced proliferation associated 1 like 1)
- ALS2 (alsin Rho guanine nucleotide exchange factor ALS2)
- DOCK2 (dedicator of cytokinesis 2)
- FAM13B (family with sequence similarity 13 member B)
- AGFG1 (ArfGAP with FG repeats 1)
- C9orf72 (C9orf72-SMCR8 complex subunit)
- RALGAPB (Ral GTPase activating protein non-catalytic subunit beta)
- RIN2 (Ras and Rab interactor 2)
- SMAP1 (small ArfGAP 1)
- DOCK7 (dedicator of cytokinesis 7)
- STXBP5L (syntaxin binding protein 5L)
- DOCK3 (dedicator of cytokinesis 3)
- LRRK2 (leucine rich repeat kinase 2)
- JUN (Jun proto-oncogene, AP-1 transcription factor subunit)
- CHADL (chondroadherin like)
- ECT2 (epithelial cell transforming 2)
- RALGAPA2 (Ral GTPase activating protein catalytic subunit alpha 2)
- RANBP2 (RAN binding protein 2)
- RINL (Ras and Rab interactor like)
- CHML (CHM like Rab escort protein)
- SMCR8 (SMCR8-C9orf72 complex subunit)
- ARAP3 (ArfGAP with RhoGAP domain, ankyrin repeat and PH domain 3)
- IQGAP2 (IQ motif containing GTPase activating protein 2)
- TIAM2 (TIAM Rac1 associated GEF 2)
- RGS6 (regulator of G protein signaling 6)
- DOCK4 (dedicator of cytokinesis 4)
- ARAP2 (ArfGAP with RhoGAP domain, ankyrin repeat and PH domain 2)
- A0A8I3RRF9
- PREX2 (phosphatidylinositol-3,4,5-trisphosphate dependent Rac exchange factor 2)
- RGS10 (regulator of G protein signaling 10)
- AGFG2 (ArfGAP with FG repeats 2)
- MTSS2 (MTSS I-BAR domain containing 2)

Genes annotated directly: enables, IBA; IEA (69):
ARHGAP39, ARHGAP23, STXBP5, THY1, RASA1, ARHGAP15, RGS1, ARHGAP21, EVI5L, SRGAP3, ARHGAP9, GMIP, TBC1D17, ARHGAP19, RACGAP1, EVI5, RGS2, TBC1D22B, SGSM3, RGS18, PREX1, ELMOD2, TBC1D12, ARHGAP24, ARHGAP18,
TBC1D21, LLGL2, ARHGAP4, ARHGAP33, ELMOD1, TBC1D10A, SEC23B, ARHGAP5, ARHGAP8, SRGAP2, TBC1D13, ARHGAP27, SYNGAP1, SYDE1, LOC487476, TBC1D2B, STARD8, A0A8I3PBG2, EXPH5, TBC1D7, ARHGAP25, ARHGAP36, TBC1D22A, SYDE2, STARD13,
USP6NL, RGS11, ARHGAP28, GRTP1, TBC1D25, TBC1D10B, TBC1D2, RABGAP1L, RGS16, ARHGAP31, ARHGAP45, LLGL1, ARHGAP1, DLC1, IQGAP3, ARHGAP30, TBC1D5, NF1, A0A8I3P8K9

Genes annotated directly: enables, IEA; IBA (41):
- TAGAP (T cell activation RhoGTPase activating protein)
- ARHGAP20 (Rho GTPase activating protein 20)
- GIT2 (GIT ArfGAP 2)
- CHN2 (chimerin 2)
- OPHN1 (oligophrenin 1)
- GIT1 (GIT ArfGAP 1)
- TSC2 (TSC complex subunit 2)
- SMAP2 (small ArfGAP2)
- RGS12 (regulator of G protein signaling 12)
- RALBP1 (ralA binding protein 1)
- AGAP2 (ArfGAP with GTPase domain, ankyrin repeat and PH domain 2)
- ARHGAP10 (Rho GTPase activating protein 10)
- ACAP3 (ArfGAP with coiled-coil, ankyrin repeat and PH domains 3)
- ARFGAP2 (ADP ribosylation factor GTPase activating protein 2)
- ACAP1 (ArfGAP with coiled-coil, ankyrin repeat and PH domains 1)
- CHN1 (chimerin 1)
- A0A8I3P9Q8
- RASAL1 (RAS protein activator like 1)
- SIPA1 (signal-induced proliferation-associated 1)
- SGSM1 (small G protein signaling modulator 1)
- RP2 (RP2 activator of ARL3 GTPase)
- AGAP1 (ArfGAP with GTPase domain, ankyrin repeat and PH domain 1)
- ADAP1 (ArfGAP with dual PH domains 1)
- GARNL3 (GTPase activating Rap/RanGAP domain like 3)
- ARFGAP3 (ADP ribosylation factor GTPase activating protein 3)
- ARAP1 (ArfGAP with RhoGAP domain, ankyrin repeat and PH domain 1)
- LOC119864445 (rho GTPase-activating protein 20-like)
- ARHGAP17 (Rho GTPase activating protein 17)
- TBC1D20 (TBC1 domain family member 20)
- RASA2 (RAS p21 protein activator 2)
- SIPA1L2 (signal induced proliferation associated 1 like 2)
- ARHGAP44 (Rho GTPase activating protein 44)
- SRGAP1 (SLIT-ROBO Rho GTPase activating protein 1)
- ARHGAP42 (Rho GTPase activating protein 42)
- ASAP3 (ArfGAP with SH3 domain, ankyrin repeat and PH domain 3)
- RALGAPA1 (Ral GTPase activating protein catalytic subunit alpha 1)
- SIPA1L3 (signal induced proliferation associated 1 like 3)
- SH3BP1 (SH3 domain binding protein 1)
- RASA3 (RAS p21 protein activator 3)
- ADAP2 (ArfGAP with dual PH domains 2)
- BCR (BCR activator of RhoGEF and GTPase)

Genes annotated directly: enables, IBA (13):
TBCK, RGS5, DAB2IP, RASAL3, TBC1D8, RGS21, RGS13, RGS4, TBC1D1, TBC1D8B, TBC1D9, LOC119869173, RASAL2
